# CUL4A (cullin 4A) (part 3 of 4)

Organism: Homo sapiens
Source: GTRD 20.06
Method: at least one ChIP-seq meta-cluster of the factor in the promoter, -1000 to +100 bp from the transcription start site

Bound genes, continued:
ENSG00000242573, DVL1, COL8A2, AC007786.3, EPB41L3, ENSG00000259349, AC027279.2, TBKBP1, MAPK3, INMT, ENSG00000256377, NRBP1, ENSG00000269646, AC004830.2, NFKBID, DHH-AS1, ENSG00000235587, SLC18A3, UBE3A, NOVA1, AMPH, PLA1A, SLC2A5, EIF3B, NXF3,
HOOK1, SLC6A3, HMGB3P22, TRAPPC12, LINC02659, INPPL1, LINC00926, MYBL2, TMEM147-AS1, VXN, RAB21, ENSG00000254616, ENSG00000267881, POU2F2, LINC02071, ENSG00000268149, LMNA, AURKB, SCUBE1-AS1, RNF139-DT, ERV3-1, NCKIPSD, ENSG00000255947, SAXO5, RNU6-763P,
NDE1, EGFLAM-AS2, LOC105374088, GRINA, CREBZF, MPC2, IFITM10, AC008878.4, RTN1, ENSG00000235994, BEGAIN, AC007389.5, SPDYE4, CRTC1, LUZP2, ENSG00000228174, CDC42EP3, EMID1, AC078929.1, RBM5, LINC03008, HAGH, PTCH1, ABCC12, RGS11,
KCNC2, RNVU1-2A, FHIP1B, SLC3A2, MCC, DNAAF10, ARID1A, LINC01962, LIFR-AS1, MSI2, PODNL1, RNU6-103P, CSGALNACT2, NOXO1, C1orf56, DCST1, SIGLEC9, HYI, AL645465.1, MTCO2P34, ARHGAP4, ENSG00000133808, SLC2A4, ARHGEF17, SRSF2,
AC022001.2, FAM234A, MT-ND6, ITGA2B, HSD17B8, F11R, NLGN1, SMPD1, AC100791.1, ENSG00000204529, NOP2, ACR, PTPRA, VSIG4, SLA, APBB2, RGL2, NAPSB, ENSG00000278144, ENSG00000250316, LINC01140, SERPINA13P, ENSG00000236822, POLR2B, ENSG00000254240,
RAPGEF5, RAB11FIP4, NXPH1, LOC101928093, SLK, ALKBH7, STK25, FBXO24, SPAG5, MAPKAPK5, LOC124900239, AL121757.2, SCAF1, SLC7A7, ABHD6, AL161668.2, PRKCE, ENSG00000223575, Z93930.2, BAALC, RAB3B, ENSG00000254027, ATP5MC3, LINC01398, CA5B,
TIMM44, SIGLEC7, ENSG00000225549, CKS1B, COLCA1, RGR, SLC7A6, ENSG00000253120, STRN4, BAP1, CYB561A3, HPCAL1, P2RX3, LEMD1, TXLNA, GRAP2, RNVU1-2, NID2, ENSG00000277460, DPAGT1, DTNA, AP000721.2, HABP2, AIMP1, COG8,
B3GAT3, ENSG00000277988, AC010536.2, CFP, UNK, PATJ, LINC01259, LMF1-AS1, ARHGEF16, CYP46A1, BCAR1, ENSG00000229520, N4BP2, KIAA0319L, LINC02774, BAIAP2L1, SYNJ2-IT1, ZNF219, TRAPPC9, PXN, LYZL4, LOC124902101, NCSTN, MIR422A, MIR4663,
TOMM40L, MT1A, ARFGAP1, C6orf62, SLC5A6, THEM6, SH3TC2, IQSEC3-AS3, DRC9, AKR1C2, AC139493.2, GAD1, MT-ND2, SLC38A12, AC017074.2, GDI2, AMMECR1L, FXR2, PNCK, EPS8L3, SPRED2, RPLP0P6, MIR593, DIABLO, CEND1,
COTL1, AC006213.2, ITPA, PPP6R2, PTPRT-AS1, HAUS4, AL117378.1, TMTC1, B4GALT1, RASA1, BPIFB2, MIR99AHG, BAG2, ENSG00000278942, ENSG00000269711, SAMD10, FAM110B, KIAA0040, CSNK1E, ENSG00000254966, RHBG, ODF2, AP001189.3, ENSG00000259370, DNAJB2,
CCL16, AP003068.1, AMIGO2, MPL, SYNC, CHUK, GATA3, ZNF16, LINC01913, LOC124906280, ENSG00000278083, TM4SF5, TACR2, ENSG00000253338, PHOX2A, SEMA3F-AS1, SNRNP25, CHRNB1, ACKR1, MIR26B, PRDM12, ENSG00000264527, ENSG00000283421, ST6GALNAC1, PAN3,
NR4A1, PPP1R1B, HCLS1, MT-TS2, KLHDC3, AATF, MST1L, TKFC, ENSG00000226878, AC093732.2, AC016735.1, ASIC1, PXK, NAXE, SYN2, ATP5MC1, SULT1C2, CA1, PDLIM7, AC117498.1, MED14, ZNF574, PREPL, OLFML2B, NELL1,
SSPN-AS1, ENSG00000260340, RHBDD2, PHB2, SKIDA1, MYO18B, RPL36AP49, ENSG00000279986, ENSG00000275801, TRAJ45, ITK, OSTM1, CABP1, NAALADL1, PCDH15, MT-RNR2, LOC124900393, NEMF, LINGO1, ENSG00000214759, MEMO1, ENSG00000224001, AL513542.1, SLC25A27, NT5DC4,
GAS2L2, CCM2L, CALML4, OGFOD2, FNBP4, ENSG00000280115, PRKCH, SNORC, LMO3, CASZ1, ASTN2, GABRA6, SNX33, LHX9, U47924.2, AC007881.2, ENO2, PEAR1, ZNF532, IQSEC3, RERE, LOC105379301, PCLO, GSN, SON,
LOC124901405, DDAH2, MIR3681HG, PRB2, FLJ16779, PGA3, LINC02985, TEP1, APOC2, GSDME, ITCH, NGEF, LINC02961, FAM86KP, MIR4266, ENSG00000282975, MYBBP1A, HSPA2-AS1, KRTAP3-1, EBF4, AC073389.1, AC078880.4, DOCK10, ANP32A, GRM6,
AC099681.2, MYOF, AL390816.2, AL691459.1, AC008652.1, SPI1, PIN4, ENSG00000224869, AL034428.1, LSP1, SERINC2, MIR1260A, NFATC2IP, ENSG00000233639, C3orf18, SACK1H, PUM2, LRCH4, APTR, BEND5, KIRREL1, EXTL3, AC020612.3, MN1, VPS35L,
CERCAM, HCG9, WDR27, RNFT2, EXD3, AC091891.1, EHHADH-AS1, BHLHE41, GPR146, GBA1, RCOR2, ENSG00000235044, AC026583.1, RNVU1-21, GAST, MEPCE, AC022144.1, LOC124904812, ENSG00000261369, KRT82, ENSG00000226314, COQ4, RFX4, AP002840.1, SLC15A1,
ENSG00000238755, ANKRD13C-DT, CLTCL1, ATP6V0A1, ENSG00000267767, TUBA4A, TSPAN15, RN7SKP22, RARRES2P5, RPS3, OXSM, TINCR, TRMT10B, VSTM2A, ENSG00000279631, COL4A4, MPC1L, SOX13, MTSS1, ENSG00000259347, SHISA4, RN7SL51P, ENSG00000232624, SIGLEC8, VILL,
PC, ENSG00000228590, LMX1B-DT, CD58, TBC1D17, EGFLAM, AL020997.2, RN7SL317P, ZNF213, SPOCD1, LOC124906712, PASK, ENSG00000267125, MTND6P33, AL359237.1, AC079310.1, AL732437.1, SPACA6-AS1, CIDEA, SYN3, ENSG00000278863, BRI3, SF3A1, SMASR, ATE1,
ZNF470-DT, CXorf49C, BCR, CREB3L3, SDHAP2, ENSG00000146521, LINC01300, SLCO4A1, NRG1, SIPA1, SMPD4P1, PICK1, NCF4, LOC107985532, BZW1, P3H1, LDHA, PGS1, PEG3, CTNS, PRPF40B, AC011474.2, ENSG00000276771, ANKMY1, MCRIP2,
TSPYL2, ENSG00000263729, KEL, ENSG00000259430, IGF2BP3, ACP1, NRL, ADGRL1, POLH, ENSG00000276620, ENSG00000248861, TTF1, AL109838.1, NR1H3, GACAT3, SERPIND1, AC124057.1, ENSG00000266120, GCSH, UGT3A2, LOC100128079, MIATNB, RANP9, LOC100130121, MIR6825,
NLRX1, GLYR1, CLTB, ENSG00000231909, SPMAP2, DOK2, SLC17A6, ENSG00000204365, MAPKAPK2, DRC3, CDHR1, WT1, INF2, PEX16, CFAP57, ENSG00000255354, SIGLEC1, IRAG1, SLC35F4, ENSG00000267618, HLA-G, MYH7B, MID2, LEPROT, KCND1,
RGS12, PPP2R1A, GMEB2, CSGALNACT2-DT, AC087439.2, SZT2, RPL21P19, TRIM17, ARHGAP31, COL5A3, KLK9, NUP210, LST1, LINC02891, RNU6-1264P, CHCHD10, CFAP46, ENSG00000265126, WDR1, MROH7, UBE2V1, RAI14, A2ML1, MYOD1, KPNA6,
AP001628.1, TMEM161A, ENSG00000254618, TMEM59L, ALDH3A1, ENSG00000250103, CCDC18, CATSPERH, HRH3, ENSG00000233723, PLA2G15, ARAP3, VASP, ENSG00000260687, ENSG00000257985, APEH, CD300C, CXXC5, FKBP11, AC090607.4, UNC45A, GNAL, EIF4G3, CCN6, PITX1,
AL096814.1, FGFR4, TTBK1, OR10H1, IL4R, C19orf53, AL133343.1, SBNO1-AS1, ENSG00000203709, ENSG00000265356, SNUPN, AC027307.1, PRPF39, KCTD13, CHRNA4, MIR9-3HG, ZNF561, TRAF7, SEC14L6, EEF1DP6, KRTAP10-9, IGLV3-21, JAKMIP1, LCAT, ENSG00000256637,
LINC01756, CHEK2, SCARF2, LOC100422418, CHM, OGDHL, FAM167A, DCUN1D4, IER2, ABAT, ENSG00000257048, CSNK2A2, EIF3I, PPM1M, RN7SL202P, TEX35, IARS1, CEP41, CRLF1, AC005901.1, PDAP1, AL590666.3, ENSG00000280444, CCDC77, APOLTP,
ENSG00000119812, INHBE, SNX30, ENSG00000240513, IL3, ARHGEF4, SREBF1, ENSG00000272562, HOXA5, DPCD, ST6GALNAC2, CDH13, DDX31, ENSG00000261821, OTP, RHOH, MIR200CHG, ENSG00000227953, NTAQ1, ENSG00000279266, SRI, CDC14A, ATCAY, EPS15L1, SLC22A17,
ENSG00000254453, TMEM139, ENSG00000238151, LINC00567, MTND4LP21, HMG20B, ENSG00000227925, FEZ2, ENSG00000273004, GNG5, ZNF253, SPIRE1, ENSG00000248821, DOT1L, FAM107B, ENSG00000279179, MUC16, CDIPT, VPS28, MIR3131, AC026620.1, SMARCA5, MTND3P19, GRIPAP1, POLR2M,
HADHA, OTUD3, ARL5B, PNMA5, ENSG00000227492, PIP4K2B, MIR933, RNU1-103P, ENSG00000266101, AQP1, NOS2P3, RAE1, SPATA8, OXLD1, SLC35B1, RUVBL2, SPZ1, LOC124904072, RSRP1, ZFYVE26, COQ6, DNAH10, LRR1, ZBTB41, STEAP3-AS1,
TMEM217, ZNF33B, FREM1, TUBB2B, EFR3B, CALCOCO2, ASPDH, FUZ, NDUFS8, UBR4, ENSG00000267765, AC096677.2, ZNF585B, BOP1, ENSG00000267408, TRADD, STX3, SNX29, RGL3, ENSG00000259755, SP4, H2BC1, KIF1C, PFKP, IGSF9B,
TRNT1, AC012363.1, LFNG, KRT7, IL12A, ENSG00000229338, CPT1B, SLC12A9, CEP68, RBP1, KAT2A, ST3GAL1, IL40, CORO1A, ENSG00000237687, FAM47E, ENSG00000267750, ENSG00000229122, MSL2, FAM81A, CUL9, LOC107985535, PRR5L, SP9, KCNH7,
CAMK2G, MPZ, LOC101929408, LOC105372430, PIEZO2, ESAM-AS1, MARF1, RNA5SP74, ZC3H7A, CCDC137, ARL15, P2RY2, POLR2F-AS1, MYH14, ENSG00000205361, AL031118.1, TOM1, GRN, TRAF3IP3, PGLS, ZNF148, ENSG00000269667, LINC02756, ALPP, APOC1,
CEACAM3, LINC01016, AC106795.5, FKBP6, KIFAP3, AC018878.1, ENSG00000275929, WFDC9, AC018541.1, MIR5702, RNU4-50P, RPL8, P3H3, TNFRSF12A, PLK5, LOC100287792, TENT4A, IFNAR1, LINC00856, AMT, ANTXR1, AC091271.1, SLC6A11, KALRN, BATF2,
OR1N2, MIR6821, RAMP2-AS1, PDE4B, AC005845.1, SH2D2A, ACSF2, ENSG00000280394, AC090115.1, GNAQ, ENSG00000250599, PPT2-EGFL8, SLC12A7, EIF2B3, AC010745.2, RPL7AP14, CCDC69, ENSG00000280438, TTL, CYP3A7, GYS1, ARHGDIA, IQANK1, MIR301B, SLC16A5,
NEURL1, LINC02614, ELF3, ENSG00000237676, ENSG00000225053, RAD54L2, VWA5B2, ENSG00000277311, WASH6P, ABI3, MRPS5, PLCB2, GPRC5A, TNF, RPL7P47, TMEM120A, EEIG1, TAPBPL, CRYZL1, TUB-AS1, PEMT, CENPM, CST4, TOMM20P3, TMEM252-DT,
FHL3, ZAP70, CLIC3, CTSF, UBE2O, ENSG00000280338, ENSG00000235432, YY1AP1, SEMA3F, TM4SF1-AS1, HGS, SYNGR3, PHF1, ANKRD13B, SYNGR2, CRAT, AL592114.3, CARMIL3, NTRK1, LIMK2, VCF1, IGLV3-12, SIX1, RILPL1, ADAMTS10,
ADORA2B, AC079447.1, LPO, ENSG00000279905, FKBP15, ATP6V0D1-DT, AC022150.1, APP, ENSG00000253465, LDB3, LOC124904710, DKKL1, STX5, FBLN2, ODAD2, ENSG00000249319, LOC100420254, TSFM, NEUROG1, ZNF316, TBXAS1, DMRTC2, ENY2, SMDT1, ATP8B4,
AL357314.1, ZNF674, LINC02288, RN7SL586P, SLC38A5, ZCRB1, ENSG00000223799, VTCN1, AC027688.1, TRAPPC5, TRPC5, IFT54, F2, TRBJ2-1, AP003100.1, AC013451.2, FRG1-DT, LYNX1, SMAD3, RPL18, U2AF2, LINC00552, TPT1P5, RSRC1, ZNF224,
PUF60, SNORD115-32, RASGRF2, HK3, AC134043.2, ERGIC3, EIF2B4, CREB5, CCDC154, ENSG00000223734, CS, LINC01671, ENSG00000250756, PWWP2A, GRIFIN, RAET1E, RSPH1-DT, ENSG00000279113, AL451081.1, SEMA4D, ASIC2, MAP4K1-AS1, ARPC4, ENSG00000172799, ITIH6,
MOB1A, CDH22, LINC02541, ENSG00000263126, LINC01353, ASS1, DLGAP1, INPP5J, CSMD2, EPX, GRIP2, ENSG00000271482, RCL1, ENSG00000244879, NTMT1, HDAC4, RNA5SP406, SH3GL3, BBS9, C3orf70, AC025259.1, ENSG00000255313, MYO1B-AS1, TMEM253, ENSG00000269590,
GTF3C1, NUCB1-AS1, RN7SL12P, ADAMTS7P3, DNAAF2, LINGO2, SENP7, GAPDHP34, AC109322.1, POU2F3-AS1, ALDH6A1, CLK3, AXL, RGS14, CADM1, DNMT1, TPO, SMIM36, DUS2, ENSG00000277748, KLK12, MDGA1, ENSG00000272619, ENSG00000274259, MAP3K6,
OSER1-DT, BMS1, TOP3A, ZSWIM9, ZFAND2A-DT, ENSG00000230796, MIR670, LMTK1, ZNF561-AS1, S100A2, GTF2F2, GOLGA1, AGRN, SIRPA, NUP133, RIPK3, CDH8, RNA5SP175, AC121338.1, RMDN1, ENSG00000176222, PTPRU, CCDC85B, COX17, RIBC1,
LOC124904963, PRSS22, NPHS1, MAPRE3-AS1, LINC02167, AC023449.2, PLA2G12B, TRBV9, ZNF890P, KCNK1, LTBP2, AC087463.4, MRPL43, KRTAP10-3, MIR7155, ENSG00000260812, SLC2A8, MTHFSD, CBARP, LRP5L, RPL3, EN1, CDCA5, UBE2Q1, FASTKD2,
HYAL3, RPL27A, LOC102724684, AL389889.1, EIF4A1, ENSG00000253553, LOC101927793, SELENBP1, TOPAZ1, ENSG00000280229, FOXP4, LGMN, ENSG00000196295, NMU, TRBV5-3, MRPL11, PRKAR1B-AS1, INTS15, HBAP1, ATP5PF, SLC41A3, RNU6ATAC27P, C8orf34-AS1, LETM1, DGCR8,
CPAMD8, PDE4C, RPAP1, TMEM169, ZFR2, LINC01968, ENSG00000228770, FBXL19-AS1, FSCN3, ENSG00000266771, CCAR2, AC125421.1, AL445248.1, MUTYH, RPL29P35, SEL1L, ENSG00000232725, ENSG00000260702, ARSK, LOC124904974, SSBP4, HPCA, AC016405.1, TESK1, ANKRD20A5P,
LINC02074, TENM4-AS1, PLCD4, PHACTR1, TSHZ2, TRAIP, ENSG00000159216, ENSG00000213724, MMP14, GATA1, ATOH8, ENSG00000254427, ENSG00000283511, ENSG00000215571, TRMU, MIR4443, MANEAL, TRERF1, ARHGAP33, JRK, ENSG00000267518, SMARCE1P1, SCN1B, MINK1, MIR885,
ENSG00000236261, BUB3, MICAL3, SGCA, ATP6V0C, SHISA7, ENSG00000239828, CC2D1B, POMGNT1, BMI1, TIPE1, TWF2, LOC124900275, RSBN1L, ZNF706, ARHGAP27, ENSG00000237265, KASH5, ENSG00000233673, PCLAF, NOL12, NOS1, SLC36A3, ENSG00000277611, OSER1,
ENSG00000230294, LAMC3, ENSG00000225678, MIR4325, LNCMB2, CUBNP2, ROM1, ENSG00000279431, SMPD3, C1orf167, GNL1, SLC45A4, TSPAN9, PER2, BOLA3-DT, SEZ6L2, POGLUT1, PLEKHG3, TBCCD1, FOXL2, RPL37A-DT, ENSG00000203414, ENSG00000253102, ENSG00000273088, AC245884.9,
VARS2, LOC124902723, PMPCA, IGLVI-70, CYB5A, BTBD16, ZNF662, ENSG00000225712, LINC-PINT, AP000722.1, IL2RG, NEFM, FBXO27, COL1A1, ENSG00000234159, BCAS1, ENSG00000267082, ADGRB2, FAM86EP, ENSG00000238045, EEF1A2, ZDHHC11B, RAD9A, MYH3, ENSG00000253195,
AK2, ACVR1, FYCO1, DLL3, STK38L, AC243830.2, ENSG00000260455, DGUOK-AS1, PTPN23-DT, CASKIN1, PPOX, MIR8059, MEF2C, IFT122, PFKM, GPR157, PLA2G4E-AS1, PLEKHA7, WDR6, BDH1, ZNRF1, SLCO4A1-AS1, FUT6, SMIM5, ZNF728,
ENSG00000251288, TMEM25, SORT1, AHNAK, MOGAT2, ENSG00000271495, ENSG00000269388, CXCL6, SHMT2, ANTKMT, AL078587.1, ENSG00000184188, ENSG00000225670, NRP1, SULF2, SLC26A10P, TBCD, MIR4294, LOC124905176, OSBP2, PPP2R1B, AL157931.2, C1GALT1, EOLA1, LINC02559,
NCKAP5-AS2, ENSG00000261884, MTCL1, NIPSNAP1, ENSG00000283625, ASRGL1, HCN3, ADAM15, CDC42EP4, LINC01559, NME7, RNA5S17, S100A7P1, ADCY6-DT, ENSG00000279936, ENSG00000230021, LRRC4, NHERF2, HP, WDR89, PACC1, ENSG00000226004, MIR5089, MDS2, TMC5-AS1,
ENSG00000256502, ENSG00000266905, ENSG00000267416, ARHGAP9, SLC6A2, IGLVI-42, ENSG00000248564, FGF11, DENND4B, LRRC32-AS1, TBCK, TBCC, ARID3B, AC132872.2, BRSK1, MCEMP1, ENSG00000228624, ANO2, RNA5SP160, TRIO, LARP1, PCBP3, CEP162, ENSG00000278983, LINC02753,
CA14, ZBTB20-AS1, N4BP2L2, TRIP13, AC068700.1, ACOX2, CLCN7, GREB1, HAX1, MIDEAS, ATXN7L2, PNPLA6, NXPH4, CCL1, CBX3P2, MARCHF8, ENSG00000253930, APOL4, RAPGEFL1, DIRAS3, BRIP1, CFB, PPIE, AC021491.1, AMPD2,
ASB18, AL162258.2, AC008897.2, APOA2, DHRS13, TFE3, LSMEM2, ENSG00000272139, TMOD1, TMEM91, TRIM47, MANF, SNAPC2, ENSG00000271664, HDAC6, SFSWAP, AC242988.1, DGCR2, ATP8B2, SLC26A9, AC137590.1, FRG1CP, AC068672.1, CAD, SIAE,
DDC, SLC4A5, ID4, ENSG00000279337, PGF, LINC01227, THBS3, HLA-B, SFXN3, SPRYD3, COLGALT2, AL357558.1, LRFN1, PCOLCE, AL355075.4, LINC01721, H4C13, AC007663.4, ELK1, ENSG00000265408, MSC-AS1, MTCO3P22, RPL13P, SMO, AL356652.1,
LAMB3, MGAT5B, TPP1, CAPN13, NXF1, RNA5SP24, ENG, ENSG00000240790, DDN, HPS5, RGS6, KANK2, RNU6-708P, CAPN1, CNP, MIR4690, PLA2G3, YOD1, METAP2, FSIP2, SPINT1, LEF1, HERC2, FADD, AC015909.3,
DYDC2, CHRNA5, MTCH2, ENSG00000279906, SIVA1, CHKB-CPT1B, AC113189.3, NECTIN1, INHA, GGNBP2, CCDC171, SUB1, CHST1, MTURN, HCK, LINC02907, CFAP73, MTND6P19, TMEM109, BIN3, DUOX1, ASCC1, MAPRE2, LIG4, SIGLEC16,
SNX32, TPCN1, KCNE4, ARHGAP23, PTGES2, HDAC11, SLC12A5, FSD1L, LOC646665, ENSG00000234721, ZDHHC8, LTA4H, IRF2, NR2C2, ARF3, SEC16A, PLXNA4, RIIAD1, RNU6-1149P, GRB10, OLFML3, BANCR, ERBB3, AC100791.2, AC004775.1,
ENSG00000282940, PPFIA4, AL121985.1, SCRT2, REG1B, ENSG00000234595, SLC26A11, SUMO1, KIF12, MYO15B, ZZEF1, TMEM184B-AS1, ENSG00000217746, ENSG00000244255, HENMT1, UROD, APOC1P1, MARK4, SEMA4C, TSC2, ENSG00000236514, ZFYVE19, TTC12, CLEC4G, TBX3,
ZDHHC11, CDK3, DCBLD1, AC018521.7, PIH1D1, MAP3K19, OAS3, NPLOC4, TOM1L2, IL4I1, CHKB, CRYBB1, SSH1, PTH2, SCRN1, SLAMF8, GFRA4, VPS37B, APLNR, TPD52, KLHL29, ANKIB1, GLCCI1, MEIS3, ENSG00000227262,
SLC1A7, AHSA1, SLC38A1, RNU6-777P, TRPC1, PFDN6, PLIN3, AC102953.2, ENSG00000228242, LTO1, AGAP2, AC104002.3, TMED5, PTPRVP, MYRIP, IL12RB1, SYT2, EIF1AXP2, ENSG00000279676, CD27-AS1, PGCKA1, SLPI, AC009097.4, TRIM3, CBX4,
MSTO1, DNAJC27-AS1, NLRC3, ENSG00000279829, TSNAX, SEPTIN4, MCCC1, REEP6, SH3BP1, TANGO6, SLC4A1, HDAC7, FER1L5, ENSG00000236658, MIR3124, GNAO1, BX072579.1, NCDN, STXBP5-AS1, LHX6, ENSG00000223403, TMEM114, ZIC3, WWP1, PRKCG,
AQP7, RNU6-558P, CACNB4, ENSG00000278982, TNRC6A, SLC6A16, APC, MIR6782, ENSG00000235050, BOLA3, AL590438.1, PPP4R1, IGSF9, ENSG00000182109, TSPEAR-AS1, TP73, ENSG00000279142, MTATP6P1, NDUFV1-DT, HAS1, ENSG00000277041, LRRK1, SOX14, LINC01627, AC246787.2,
ENSG00000263063, ENSG00000255517, WFDC2, UQCR11, IFT172, ZNF123P, PTX3, GPR137, WDHD1, VPS13B, HLA-DMA, R3HDML, TMEFF2, SNORD83B, ENSG00000157306, ENSG00000235214, MRPL38, ADCY8, THAP4, ZSCAN25, SORCS2, PNKD, FXYD1, GRIK3, TBX19,
BFAR, MEI1, AL583722.1, DDOST, EMILIN3, CPNE6, AC137579.1, TENM4, ESRRB, ENSG00000204818, AC005823.1, JPH4, STX10, GLMP, CHILL1, MROH6, SNRPB, ANLN, IER3, TOMM7, RNU6-1307P, AC006111.1, HOXA11-AS, USP1, AMDHD2,
COL16A1, ENSG00000266190, RPL17P15, SLC26A7, LINGO1-AS1, TREML1, NAPA, SIGLECL1, POLR2LP1, GRIA1, EMC8, MAGEA4, CDK10, SLC25A11, DAPK2-AS1, SUGT1P1, SCG3, SUN1, AL033528.2, CD151, ENSG00000261864, THRAP3, LOC100130548, SLC44A3-AS1, C20orf204,
ENSG00000266535, TPGS2, LINC00838, ZNF76, MEGF11, MATK, CD4, DCAF12, MSI1, ENSG00000283229, SYNCRIP, ENSG00000251131, B3GNT9, SMG5, ZNF337-AS1, AC110769.2, ENSG00000226363, HHAT, EHMT1, C1QTNF12, RXRB, PDPK1, GTPBP3, WNT10B, CFAP92,
RNF31, PLD6, MIR9-1HG, NR2F2-AS1, RNASET2, THOC3, UBAC1, YIF1A, TNK1, AC021087.4, CHLSN, GPX2, OXCT2, LYPLA2, LDHC, C19orf38, CTAGE13P, AL358115.1, AP003419.2, PPHLN1, SIL1, MSH2-OT1, FAM30A, RAB30, TMEM40,
USH1C, ENSG00000261725, AC068898.1, ENSG00000233695, TRBV4-2, PRAC1, CD1D, PIK3AP1, CC2D1A, BLOC1S2, ENSG00000271855, ENSG00000237522, BMP1, KRT16P3, ENSG00000242507, NPR1, PAX2, ZNF470, HNF1A, MYO18A, VSIG10, ANKS3, CPNE1, MIR6880, AL035427.1,
AGPAT5, ENSG00000214281, CHRDL2, ELFN1, ENSG00000268364, DYNC1LI1, MIR7106, KRTCAP2, AL355773.1, ENSG00000228420, DLX5, NLGN2, ENSG00000197099, GAA, ABHD1, DQX1, ADAMTS1, AP2A2, RNU6-45P, CTNND1, CA11, UPP1, GPSM1, TPRKBP2, ACOT11,
CACNG1, C1orf216, IGSF8, AC135050.5, MPRIP, AC124319.1, AC008736.2, CAMKK2, TBC1D1, RUNX3, AC108449.1, OR2M1P, ZDHHC1, PPCDC, ATP6V1E2, AIFM2, RAB24, MFNG, YBX2, ENSG00000278020, RNA5SP353, ENSG00000228737, NUMBL, ARHGEF10L, ENSG00000120709,
TNKS, PI4KB, NEK8, FLNB, LINC00112, FLYWCH2, ENSG00000267278, AOC1, NUMA1, TXNDC11, LOC124904582, ARF5, SIPA1L3, EMC9, AL022323.5, AC105219.2, SLC22A2, KRTAP9-8, ENTREP2, ENSG00000214657, LINC03033, MIR145, BOLA1, CHKB-DT, MTSS2,
STK4-DT, ENSG00000279021, RFXANK, EPM2AIP1, UBE2K, TVP23A, SENP8, SNX1, TMEM232, RHBDF1, ARHGAP26, MAN2A2, TCF19, UBC, PITPNM3, HM13-IT1, RAB17, COL15A1, ZNF829, MNMIP1, ENSG00000198106, TXNL4A, PCOLCE-AS1, BNIPL, ZIC5,
AC008592.4, GABRR2, AL139349.1, DCST1-AS1, ABR, RRBP1, CCR10, KRTAP13-3, ZNF320, LOC284788, GOLGA2, ENSG00000253258, KRT18, PSORS1C2, IGLON5, EBAG9, PABPC1, MRGPRX1, MIR661, CEACAM5, DRC5, SLC61A1, ADGRD2, ZNF792, SHISA9,
CLMN, PDZD7, ENSG00000232142, PTH1R, DNAJC13, FGF17, ENSG00000237786, ENSG00000240875, AC083862.2, KRTAP10-1, CFAP184-OT1, CIMAP1D, PRRC2A, LINC02189, SETX, ASPSCR1, ENSG00000186466, SPAG17, RAB15, C18orf63, ENSG00000216775, ENSG00000253720, RPL35AP30, NKX6-1, RN7SKP216,
NCAPH2, GNAT1, ENSG00000279594, AL031587.2, AC004233.3, E2F3, BLCAP, CALU, SAP18, ENSG00000246982, SCMH1, PRSS33, PCDH8, PRLR, PLD4, TSN, CNGB1, MIR6851, FADS3, IGLV2-18, ZNF428, MIR4656, MKNK2, EPHA5-AS1, MAFG-AS1,
IGHD6-25, ENSG00000226825, POLR3K, EML1, AC002398.2, GALNS, RNU6-1251P, LINC00543, POLD1, COXFA4L2, ENSG00000244717, ZNF341, SPPL3, AC112220.2, AC010809.2, MIR6829, AGAP1-IT1, PSMC5, CLPS, AC010320.1, IVD, SHF, LINC03040, SERPINH1, ACTN4,
SLC68A1, CRTAM, ENSG00000272888, RGS20, DICER1, CMKLR1, DHPS, SLC12A4, PGGHG, GPRIN2, PROP1, Metazoa_SRP, PRX, PIP4P2, FUBP3, ENSG00000259115, TLCD1, DLG4, NRIP1, NUBP2, RIPOR1, H3Y1, D2HGDH, VAMP5, ENSG00000253691,
EXT2, AC087276.2, LARP7, CPLX1, SLC33A2, LASP1, ENSG00000237864, BAZ2A, CPVL-AS2, SELP, RFC1, RAB34, ARHGEF40, RPL36P6, C1QTNF2, GPR4, RPL4, PRR5, ENSG00000260411, PIERCE2, AC044839.3, AL050402.1, KIF9, SAP30BP-AS1, LINC00642,
CECR2, SREBF2, TNFSF9, BPIFB4, AC093503.1, BCL6B, KATNB1, MIR615, AC002401.4, ENSG00000259464, RECQL5, AC016396.2, GGA1, ENSG00000267952, FBXO11, ENSG00000232528, CCL19, C1orf94, MROH7-TTC4, NABP2, ENSG00000256081, EOLA2-DT, MFHAS1, WDR18, FERMT3,
STH, TNPO2, SNORD57, METTL22, AL008638.6, SLC39A14, CADM4, SNX25, RNF182, MAP4K4, RTEL1P1, RNU1-109P, FKRP, CRACR2B, CPNE4, SLX4, CEP250, RGMA, DSCC1, RPS27, ZNF527, KIRREL2, GFAP, RNU6-921P, LVRN,
TAF10, MICAL1, LOC124906892, ANO4, SOX9-AS1, PCF11, AC092634.4, TRAPPC6A, CD44-DT, ENSG00000278891, PI4KA, GPN2, MAPK10, GRHPR, FOXO6-AS1, NDRG2, AL031710.2, PRSS3P1, IRX5, AC090587.2, PROX1, ENSG00000279363, HSPG2, PPP1R12C, SELENOK,
DIRC3, LOC100996660, LRP2, MAD1L1, AC011603.3, ARSG, CRTC2, ABCF1, INKA2-AS1, MORC2, ENSG00000269514, SDHB, PREB, AL359532.1, DBI, ZNF804A, ENSG00000227014, SNPH, ENSG00000279933, NUDT16L2P, ENSG00000276897, DNM3, SCAMP4, LCK, AZU1,
CEACAM16, GPR78, BRPF3, TFIP11, RAD51D, EGF, PLTP, PGC, SERPINA5, TRA2A, PTMA, ENSG00000246203, COL6A1, SALL3, MEA1, AC011676.4, ZNF460-AS1, ISG20L2, IFT27, SMTNL2, CDH1, POGLUT3, QARS1, SRGAP3, TERT,
TRARG1, PCMTD2, AP1B1P1, SNORA63, ENSG00000253666, EPHA5, ZFC3H1, ICAM5, VGLL3, KCNQ2, CEROX1, PPP1R35, GIGYF2, PTK2B, UGDH, CREB1, ENSG00000225521, MTCYBP37, BMP4, AC121493.1, AC005329.3, SIT1, SIPA1L1, USF1, CMC1,
PRRC2B, ENSG00000283549, UBE2M, ENSG00000253631, LINC01797, NECTIN2, AC005096.1, ARPIN, TULP3, ENSG00000279584, GFY, HIBADH, ENSG00000226366, LINC00661, SYNGAP1, ENSG00000280371, PSMB10, DACT3-AS1, AL390816.1, TRAF2, NALCN-AS1, ENSG00000225011, AC005261.3, P2RY11, RBBP8,
LOC100533670, ENSG00000257384, DIDO1, GSTO2, ENSG00000271192, GDAP1, ENSG00000216624, HERPUD1, APOA4, CTBP1-DT, NPIPB2, ELMO1-AS1, AHRR, ENSG00000211682, NRG2, PYCR3, ENSG00000245156, CEP290, AL606834.2, PRKAR1A, ACTL6A, RNA5SP234, ATP2B2, AL022157.1, LINC02716,
KIAA1217, ABCA8, TOM1L1, FBXO21, LARGE-AS1, ENSG00000237874, PITX1-AS1, PPCS, ENSG00000256672, KLHL25, ENSG00000258560, PIK3C2B, CCDC148, SPTBN4, LRRC55, CHTF8, AGO2, FAM228B, HRK, MIR6792, SCN5A, PLA2G2E, JDP2, DST, AC087190.1,
SALL2, PHAF1, SPRED3, DYRK4, NCOA2, TULP4, PRPF6, AC091133.3, LINC01762, FERMT2, ENSG00000152926, KIF21B, AC011445.1, ENSG00000272617, PDE2A, LRRC37A6P, INHBC, PDZK1IP1, VIM2P, ENSG00000231232, AC012676.1, IRF2-DT, PTPN3, FAM89A, CACNA1G-AS1,
RPL24P3, MAGED1, ITGA9-AS1, PPT2, ENSG00000242640, ENSG00000276664, PTMS, ISOC2, ZFAND2A, ENSG00000259215, ZFP36L1, BLVRB, FAM237B, IFITM5, SIN3A, SAMD4B, TMC6, PXMP4, KCNB1, DDIT4L, SLIT1, DCAF5, DAXX, MIR6735, DTX3,
AC009988.1, TCAP, CDIP1, COL5A1, RNA5SP80, SEMA4A, ENSG00000268193, MIR633, ENSG00000257668, CD164L2, AL133387.2, OTX2, ENSG00000278013, BRD3OS, DLGAP4, TOE1, ENSG00000204183, STT3A-AS1, IMP4, MS4A18, PATL2, AC093117.1, RGL4, NFKB2, ZDHHC18,
ECM1, AC015813.4, ENSG00000219487, SNORA70D, RELL1, ENSG00000227758, RNU7-57P, COLGALT1, MALAT1, ENSG00000261471, ZNF691, IGF2R, CYTH1, SORCS3, SQLE, MT-TT, RPL7P3, PXN-AS1, ENSG00000237493, NUP155, TLCD3A, OSBPL3, AL139161.1, BCKDHA, RADIL,
CLDN6, HDHD3, ENSG00000228015, ENSG00000268267, ENSG00000237042, HAUS5, FLRT2-AS1, LSR, GCFC2, ACADM, LINC02889, AL365295.1, ENSG00000214264, IL2RB, IFRD2, R3HCC1, ENSG00000229462, H4C16, ATP6V0A4, RNU7-61P, PPRC1, TGM6, ATP1A2, FBXO32, ACOT7,
ARPIN-AP3S2, KCNJ3, ENSG00000262408, NHERF1, SMUG1, RN7SL26P, FBH1, TMEM106A, C8G, ANXA11, ENSG00000253477, ZNF345, DGKB, ITGB2, YIF1B, PRSS1, AC125421.2, KMT5A, TRCG1P, ENSG00000140650, SCO2, CRMP1, PKD2L1, CACNA1S, CTDP1,
MIR6801, RCAN2, ZBTB38, MEIS2, ZNF260, AC021491.4, CSH2, GALNT10, IKBKB, ENSG00000225063, ENSG00000112541, RNF167, ZNF83, AC003092.1, LINC02875, HOXB6, LHPP, G3BP2, AC020558.1, MASTL, MIR6803, MFAP5, RAB11FIP3, EMP3, RN7SL73P,
ZNF518B, PROM2, PLEKHA5, ITGB4, CFAP97D1, ZNF215, RBFOX3, NT5C1B, TMC4, ENSG00000232807, TROAP, TXNDC15, ENSG00000279504, TMEM151B, AC022558.2, PALM, LIME1, LINC02846, AC011479.2, ATAD2, SLC5A4-AS1, MEX3C, AC104758.4, BEND7, CAPRIN2
